Organism: Homo sapiens
Source: HGNC gene groups

Members (4):
SCN2B, SCN3B, SCN1B, SCN4B

Gene group: Sodium voltage-gated channel beta subunits
Sodium channels are voltage-gated sodium-selective ion channels present in the membrane of most excitable cells. Sodium channels comprise of one pore-forming alpha subunit, which may be associated with either one or two beta subunits. Auxiliary beta1, beta2, beta3 and beta4 subunits consist of a large extracellular N-terminal domain, a single transmembrane segment and a shorter cytoplasmic domain.
Identifier: HGNC group 1204
Parent terms: subgroup of Sodium voltage-gated channels (SCN)
